Organism: Homo sapiens
Source: Harmonizome dataset CCLE Cell Line Gene Mutation Profiles
Set type: cell line
Association: gene-cell line associations by mutation of gene in cell line
Measurement: gene mutation by hybrid capture sequencing

Genes (75):
AAK1 ACACA ADAM17 ADAM28 AKAP12 ARFGEF1 ARID1A BCL3 BCR CACNB2 CAMK2D CARD11 CARD14 CDK17 CDKN2C CDX2 CHD5 CLTCL1 CREB3L2 CSPP1 DAPK3 DNAH8 EPHA6 ETV1 FGFR3
FLI1 FN1 FZD1 GRIA3 HERC2 HNF1A HNRNPH1 HSP90AA1 ILK KLK7 LETM2 MAML3 MAP3K1 MAP3K14 MAP3K21 MAPKAPK3 MAPKBP1 MECOM MLLT6 MSH3 MYH11 NCAM1 NCOA3 NFKB1 NOTCH4
NPRL2 NR1H2 NUMA1 OBSCN P2RX7 PAX3 PDE4DIP PHIP PIK3C2G PIM1 PLPP5 PRKDC RIMS2 RPS6KA5 RPS6KC1 SEPTIN9 TLR4 TP63 TRRAP TTBK1 TTN VEGFC ZAP70 ZFYVE9 ZMYND10

Gene list: MHHNB11
